nuclear mRNA surveillance of meiosis-specific transcripts
Candida albicans SC5314, Gene Ontology annotations

The chemical reactions and pathways resulting in the selective degradation of meiosis-specific transcripts during vegetative growth, by a mechanism that requires determinant of selective removal (DSR) sequences in the targeted mRNAs and involves a YTH family protein.

Identifier: GO:0033621
Synonyms: degradation of meiosis-specific transcripts; mRNA breakdown, meiosis-specific transcripts; mRNA catabolism, meiosis-specific transcripts; mRNA degradation, meiosis-specific transcripts; nuclear mRNA catabolic process, meiosis-specific transcripts; nuclear-transcribed mRNA catabolic process, meiosis-specific transcripts
Parent terms: is a nuclear mRNA surveillance
Aspect: biological process
Evidence codes: IBA biological aspect of ancestor; IEA electronic annotation

Genes annotated directly (5):
- CAALFM_C209650WA (uncharacterized protein): involved in, IBA
- RRP6 (exosome nuclease subunit): acts upstream of or within, IEA
- CAALFM_C700250CA (uncharacterized protein): acts upstream of or within, IEA | involved in, IBA
- CAALFM_C112350WA (exosome catalytic subunit): acts upstream of or within, IEA
- PAP1 (polynucleotide adenylyltransferase): acts upstream of or within, IEA
